Therapeutic Target Database, successful target

Drugs by highest clinical status
Approved: Vitamin B1 (cofactor)

Function: The pyruvate dehydrogenase complex catalyzes the overall conversion of pyruvate to acetyl-coa and co(2). It contains multiple copies of three enzymatic components: pyruvate dehydrogenase (e1), dihydrolipoamide acetyltransferase (e2) and lipoamide dehydrogenase.
Class: Aldehyde/oxo donor oxidoreductase
Synonyms: aceE; Pyruvate decarboxylase E1 component
Gene: Bact aceE
Target: Bacterial Pyruvate decarboxylase (Bact aceE)
